Organism: Drosophila melanogaster
Source: FlyEnrichr library GO Biological Process 2018
Set type: genes annotated to a Gene Ontology biological process

Genes (26):
Tbc1d15-17, Tbc1d8-9, CG12241, CG34408, CG1695, CG8155, plx, RN-tre, Vav, TBC1D16, CG42795, CG4041, GAPsec, GAPcenA, wkd, Crag, mbc, TBC1D5, Evi5, Ced-12, spg, Tbc1d22, RhoGAP100F, CG5916, Rgl,
tbc

Gene list: activation of GTPase activity (GO:0090630)
